Organism: Sus scrofa
Source: Gene Ontology annotations
Aspect: molecular function
Evidence codes: IBA biological aspect of ancestor; IEA electronic annotation

Genes annotated directly (4):
- RCAN3 (RCAN family member 3): enables, IEA
- TNNC1: enables, IBA; IEA
- TNNT2: enables, IBA; IEA
- TNNT3: enables, IEA

GO term: troponin I binding
Binding to troponin I, the inhibitory subunit of the troponin complex.
Identifier: GO:0031013
Parent terms: is a cytoskeletal protein binding
